Organism: Homo sapiens
Source: Harmonizome dataset GO Biological Process Annotations 2023
Set type: biological process
Association: gene-biological process associations from curated gene annotations
Measurement: association by literature curation

Genes (47):
ABL1, ADGRA2, ANLN, CDH13, CEL, CYP1B1, DAAM2, DPP4, FAT2, FERMT1, FSTL1, GIPC1, KANK1, KANK2, KIT, KRT16, KRT2, LOXL2, LPXN, LRG1, MEN1, NANOS1, NELL1, NOS3, PIK3CA,
PKN1, PKN2, PKN3, PLXND1, PRKX, PRSS3, PRSS3P2, PTP4A3, PXN, RHOA, ROCK1, S100A12, S100A2, S100A9, S100P, SMAD4, STARD13, STAT1, TESK1, TNFRSF25, TNFSF12, ZEB2

Gene set: epithelial cell migration
The orderly movement of an epithelial cell from one site to another, often during the development of a multicellular organism. (Gene Ontology, GO_0010631)
Link: http://amigo.geneontology.org/amigo/term/GO_0010631
